Organism: Gallus gallus
Source: Gene Ontology annotations
Aspect: biological process
Evidence codes: IBA biological aspect of ancestor; IEA electronic annotation

Genes annotated directly (1):
- WDFY1 (WD repeat and FYVE domain containing 1): involved in, IBA; IEA

Genes annotated directly: involved in, IEA (6):
NR1H3 CD36 TF TIRAP PTPN22 ZNRF1

GO term: positive regulation of toll-like receptor 4 signaling pathway
Any process that activates or increases the frequency, rate, or extent of toll-like receptor 4 signaling pathway.
Identifier: GO:0034145
Synonyms: positive regulation of TLR4 signaling pathway; positive regulation of toll-like receptor 4 signalling pathway
Parent terms: is a regulation of toll-like receptor 4 signaling pathway; is a positive regulation of pattern recognition receptor signaling pathway
Regulates: positively regulates toll-like receptor 4 signaling pathway
